Organism: Homo sapiens
Source: Enrichr library Rummagene signatures
Set type: gene sets mined from supplementary tables of open-access papers
Resource: https://rummagene.com/

Labelled up (1466):
AARS1, ABCB5, ABCC10, ACAN, ACKR3, ACLY, ACTA1, ACTA2, ACTB, ACTG1, ACTG2, ACTN1, ACTN4, ACVR1, ADA, ADAM12, ADAM15, ADAM19, ADAM33, ADAMTS1, ADAMTS10, ADAMTS12, ADAMTS15, ADAMTS16, ADAMTS2,
ADAMTS5, ADAMTS7, ADAMTS8, ADAMTSL3, ADAMTSL4, ADCY3, ADCY6, ADCY7, ADGRA2, ADGRF4, ADGRG1, ADGRG6, ADGRV1, ADM, ADM2, AFAP1, AFAP1L2, AHNAK2, AKAP12, AKNA, AKR1A1, ALCAM, ALDH18A1, ALDH1A1, ALDH1L2,
ALDH3A2, ALG3, AMDHD2, AMIGO2, AMOTL2, AMPD2, ANGPT1, ANGPT2, ANGPTL2, ANKRD52, ANKS1A, ANO1, ANO4, ANTXR1, ANXA1, ANXA2, ANXA2P2, ANXA8, ANXA8L1, AP1S1, AP1S3, AP5Z1, APBA2, APBB2, APC2,
APLNR, APLP1, APOE, APOL6, APP, AQP3, ARAF, ARAP3, ARFGAP1, ARHGDIA, ARHGDIB, ARHGEF1, ARHGEF17, ARHGEF18, ARHGEF25, ARHGEF26, ARHGEF28, ARHGEF40, ARID5A, ARID5B, ARL4C, ARMC9, ARPC1B, ARPC4, ARRB1,
ARSI, ARSJ, ART4, ASIC4, ASPHD1, ASPNAT, ATCAY, ATF4, ATP10A, ATP10D, ATP11C, ATP13A2, ATP1B2, ATP1B4, ATP2B2, ATP6V1G2, ATP7B, ATP8B1, ATRNL1, AUTS2, B3GAT1, B3GLCT, B4GALNT4, B4GALT1, BAALC,
BACH2, BASP1, BCAR1, BCAT1, BCL2A1, BCL2L1, BCL9L, BDKRB1, BDKRB2, BDNF, BEX1, BEX2, BGN, BHLHE40, BHLHE41, BLOC1S3, BMP1, BMP10, BMP2, BMP4, BMP6, BNC1, BNC2, BOK, BRF2,
BST1, BTG1, C1QTNF3, C1QTNF5, C1QTNF6, C3, CABLES1, CACNA1B, CACNA1D, CACNB3, CACNG4, CACNG7, CAD, CADM3, CALB2, CALD1, CALHM5, CAMK2N1, CAP1, CAPN5, CAPN6, CARD10, CARD11, CARD6, CARS1,
CASP2, CASP4, CASP5, CASP8, CBLB, CCDC120, CCDC184, CCDC22, CCDC3, CCDC80, CCDC81, CCDC88C, CCL2, CCN1, CCN2, CCN4, CD14, CD200, CD248, CD276, CD63, CDC42EP1, CDC42EP2, CDCA7L, CDH1,
CDH11, CDH24, CDH4, CDK2AP2, CDK4, CDKN2A, CDKN2B, CDR2, CDR2L, CEACAM1, CEACAM5, CEACAM6, CEACAM7, CEBPD, CELSR3, CEMIP, CEMIP2, CEND1, CENPF, CERCAM, CERKL, CES2, CFAP251, CFH, CFI,
CHAC1, CHIC2, CHPF, CHPF2, CHRFAM7A, CHRNA3, CHRNA7, CHST14, CHST2, CHST3, CHSY1, CILP, CILP2, CKAP4, CLIP2, CLIP3, CLMP, CLSTN2, CLTA, CMKLR1, CNN1, CNN2, CNN3, CNNM2, CNOT12,
CNOT9, CNTFR, CNTNAP1, CNTNAP2, CNTNAP5, COL11A1, COL14A1, COL1A1, COL1A2, COL25A1, COL26A1, COL3A1, COL4A1, COL4A2, COL5A1, COL5A2, COL6A1, COL6A2, COL6A3, COL6A6, COL7A1, COL8A1, COL8A2, COLEC11, COLGALT1,
COLGALT2, COLQ, COPG1, CORO1B, CORO1C, CORO2A, COTL1, CPA4, CPE, CPNE2, CPNE7, CPXM1, CPXM2, CPZ, CRACD, CRB2, CREB3L1, CREB3L2, CREB5, CRIM1, CRISPLD2, CSDC2, CSMD2, CSPG4, CSRNP1,
CSRP2, CTSL, CTSV, CTTN, CUL4B, CUL7, CYBA, CYBRD1, CYFIP1, CYGB, CYP1B1, CYP26B1, CYP2S1, CYP4X1, CYYR1, DAAM2, DAB2, DACT1, DACT2, DAP, DAPK3, DBN1, DCBLD1, DCHS1, DCLK2,
DCN, DDAH1, DDAH2, DDR2, DENND2A, DERL3, DGKA, DGKK, DGKQ, DHRS9, DHX37, DIP2C, DKK1, DKK2, DLGAP4, DLGAP5, DLK1, DNAH11, DNAJB14, DOCK6, DOK1, DOK5, DPM2, DPP10, DPP4,
DPPA4, DPYSL2, DRP2, DSC3, DSEL, DSG2, DTX4, DUSP1, DUSP4, DUSP7, DYRK2, DZIP1, ECE1, EDEM1, EDIL3, EDN1, EDN3, EEF1AKMT3, EEPD1, EFEMP1, EFNB1, EFNB2, EFS, EGFL7, EGFLAM,
EGFR, EGR2, EHBP1L1, EHD2, EIF4A1, ELAPOR2, ELF4, ELFN2, ELK3, ELOVL1, ELOVL2, EMILIN1, EML3, EN1, ENAH, ENC1, ENDOD1, ENO1, EPAS1, EPB41L2, EPDR1, EPHA2, EPHB4, EPN2, EPPK1,
EPS8, ERC2, ERG, ERRFI1, ESYT1, ETS1, ETS2, EVA1A, EVA1B, EXOG, EXT1, EXT2, EXTL1, EYA4, EZR, F2R, F2RL1, F2RL2, FABP5, FABP5P3, FADD, FADS2, FAM107B, FAM114A1, FAM131B,
FAM171A1, FAM171A2, FAM184A, FAM219A, FAM43A, FARP1, FAT1, FAT4, FBLN1, FBLN2, FBLN5, FBLN7, FBN1, FBXW8, FCHSD1, FGD5, FGF16, FGFBP3, FHL1, FHL3, FHOD1, FIBIN, FILIP1L, FJX1, FKBP10,
FKBP14, FKBP7, FKRP, FLI1, FLNA, FLNB, FLRT2, FLT1, FMN2, FMNL3, FMOD, FN1, FNBP1L, FNDC1, FOS, FOSL2, FOXC1, FOXC2, FOXF1, FOXP2, FRAS1, FRMD4A, FRMD4B, FRMD6, FRMD8,
FRMD8P1, FRMPD4, FSCN1, FSD1, FST, FSTL1, FSTL3, FTL, FXYD5, FZD2, FZD5, FZD7, FZD8, G6PD, GABRA1, GABRA2, GABRB2, GADD45B, GAL3ST4, GALNT2, GALNT6, GANAB, GAP43, GAS1, GATA4,
GATM, GBP1, GBP2, GBP3, GDF15, GDF6, GDF7, GDI1, GDNF, GEM, GGCX, GLI2, GLI3, GLIPR1, GLIPR2, GLIS3, GLP2R, GMPPB, GNAI1, GNAZ, GNG2, GNL1, GOLGA3, GOPC, GPC2,
GPC3, GPC6, GPKOW, GPR158, GPR173, GPR176, GPR20, GPRC5A, GPRC5C, GRB10, GREM1, GRIA4, GRIN2A, GRIN2D, GSTP1, GYPC, H2AJ, H3-3A, H3-5, HAPLN1, HAPLN3, HBEGF, HCN1, HDAC6, HDAC7,
HDAC8, HEG1, HELZ2, HES1, HEXB, HEY1, HEYL, HHIP, HIC1, HIVEP3, HLX, HM13, HMCN2, HMGA2, HMGXB3, HOPX, HOXA1, HOXA2, HOXA3, HOXA4, HOXA5, HOXB8, HOXC4, HOXC6, HOXC8,
HPCAL4, HPS4, HS3ST4, HS6ST1, HSD17B6, HSD3B1, HSD3B2, HSPA1A, HTATIP2, HTR2B, HTR7, HTRA3, HUNK, HYOU1, IARS1, ICAM1, ID3, IER2, IER3, IER5L, IFFO1, IFFO2, IFIT3, IFITM1, IFITM2,
IFITM3, IFNLR1, IFRD1, IGF1, IGF2, IGFBP3, IGFBP6, IGFBP7, IGFBPL1, IGLON5, IGSF1, IGSF10, IGSF8, IGSF9, IL18R1, IL1R1, IL27RA, IL33, IL33R, IL34, IL6R, IL7R, INA, INF2, INHBA,
INKA1, INPP5D, INSYN2A, INTS3, IQGAP1, IRX5, ISLR, ITGA1, ITGA11, ITGA2, ITGA3, ITGA4, ITGA5, ITGA8, ITGB3, ITGB5, ITGB8, ITIH3, ITIH5, ITM2C, ITPR2, ITPRID2, ITPRIP, JADE1, JAG1,
JCAD, JDP2, JHY, JPH4, JUN, JUNB, KAZN, KCNA1, KCNA4, KCNA5, KCNC4, KCND2, KCNE1, KCNE4, KCNG1, KCNK3, KCNMA1, KCNMB4, KCNQ2, KCTD16, KCTD17, KDELR3, KHDRBS3, KIAA0930, KIAA1217,
KIAA1549L, KIF14, KIF1A, KIF26B, KIF3B, KIF3C, KIF5A, KIF5C, KIRREL1, KITLG, KLF10, KLF6, KLHL29, KNOP1, KRT18, KRT8, KRT80, KRTCAP2, L1CAM, L3MBTL1, L3MBTL3, LAMA3, LAMB1, LAMC2, LAMC3,
LAMP3, LASP1, LAYN, LDB2, LDLRAD3, LEFTY2, LEMD2, LGI1, LHFPL6, LIMA1, LIMD2, LIMK2, LIMS1, LINGO2, LIPA, LIPH, LMBR1L, LMCD1, LMF2, LOX, LOXL1, LOXL2, LOXL3, LPAR1, LRATD2,
LRCH2, LRIG3, LRP1, LRRC17, LRRC3, LRRC32, LRRC4C, LRRC55, LRRC59, LRRC8A, LRRC8D, LRRN1, LRRN2, LRRN4, LSAMP, LTBP4, LTBR, LUM, LXN, LZTS1, MAB21L2, MAF, MAFF, MAL2, MAML2,
MAMLD1, MAN2A1, MAN2B2, MAP3K1, MAP3K12, MAP3K6, MAP3K7CL, MAPK11, MARCKSL1, MARVELD1, MBP, MCHR1, MCM7, MDFI, ME3, MECOM, MEGF10, MEGF6, MEIS3, MEIS3P1, MEIS3P2, MELTF, MEX3B, MEX3D, MFAP5,
MFGE8, MFRP, MFSD2A, MGAT1, MGP, MICA, MICAL2, MICALL1, MICB, MICOS10-NBL1, MINAR1, MKI67, MME, MMP1, MMP14, MMP16, MMP2, MMP24, MN1, MNDA, MOCOS, MORF4L2, MPZL1, MRAP2, MRC2,
MSC, MSN, MTCL1, MTCL2, MTHFD1L, MTHFD2, MUC19, MXRA8, MYBBP1A, MYCN, MYD88, MYDGF, MYH10, MYH11, MYH9, MYLK, MYO10, MYO1B, MYO9B, MYOZ3, MYRF, MZT2A, MZT2B, NAB1, NACAD,
NALCN, NBL1, NCCRP1, NCLN, NDEL1, NDNF, NDP, NDRG1, NECAP2, NECTIN2, NEDD4L, NEDD9, NEFH, NEK2, NEK6, NELL1, NEO1, NFATC4, NFE2L3, NFKB2, NFKBIZ, NFYA, NGFR, NHERF1, NHERF2,
NHS, NHSL1, NHSL3, NIBAN2, NIPAL4, NKAIN4, NKD2, NLGN2, NLRP1, NMB, NNAT, NNMT, NOL4L, NOL6, NOTCH1, NOTCH2, NOTCH3, NOVA2, NOX4, NPC1, NPPA, NPPB, NPR3, NPY, NR1H4,
NR2F1, NRG1, NRK, NRXN1, NRXN3, NSG1, NT5E, NTF3, NTM, NTN1, NTNG1, NUAK1, NUAK2, NUDT18, NUMBL, NYNRIN, OAF, OGN, OLFM2, OLFML1, OLFML2B, OLFML3, OLR1, OR51E2, ORAI2,
ORC6, OSBPL10, OSMR, OTOGL, P3H1, P3H3, P3H4, P4HA1, P4HA2, P4HA3, PABPC4, PACC1, PAMR1, PAPPA, PAPSS1, PAPSS2, PAQR4, PARP10, PARVA, PCDH1, PCDH10, PCDH11X, PCDH11Y, PCDH18, PCDH19,
PCDH8, PCDHB15, PCDHB5, PCDHGA8, PCDHGB4, PCDHGC3, PCK2, PCOLCE, PCSK7, PDCD1LG2, PDE12, PDE5A, PDE7B, PDGFB, PDGFRA, PDGFRB, PDGFRL, PDIA5, PDLIM2, PDLIM3, PDLIM4, PDLIM7, PDRG1, PDZD4, PDZRN4,
PEAR1, PELI2, PELO, PENK, PFKFB3, PHACTR3, PHF24, PHGDH, PHLDA1, PHLDA2, PHLDB2, PIANP, PID1, PIEZO1, PIEZO2, PITPNM1, PITX1, PITX2, PKHD1L1, PKNOX2, PLA2R1, PLAT, PLAUR, PLBD1, PLCB3,
PLCG1, PLCL1, PLD2, PLEKHA6, PLEKHG3, PLEKHH2, PLEKHO2, PLK2, PLK3, PLOD1, PLPP4, PLPPR3, PLS3, PLTP, PLXDC1, PLXDC2, PLXNA2, PLXNA3, PLXNB1, PLXND1, PMEL, PMEPA1, PMM2, PNP, PNPO,
PODXL2, POFUT1, POFUT2, POLR3D, POLR3E, POU2F2, PPFIBP2, PPP1R14A, PPP1R18, PPP1R9B, PPRC1, PRAG1, PRKCB, PRKCSH, PRKD2, PRKX, PRKY, PROCR, PRR5L, PRRC1, PRRX1, PRSS12, PRSS23, PSAT1, PSG1,
PSG3, PSG4, PSG6, PSG7, PSG8, PSG9, PTBP1, PTCHD1, PTGER2, PTGER4, PTGIS, PTK7, PTPN13, PTPN14, PTPRB, PTPRE, PTPRF, PTPRT, PTPRU, PTPRZ1, PTX3, PVR, PXDC1, PXDN, PYCR1,
PYHIN1, QSOX1, RAB15, RAB31, RAB32, RAB33A, RAB3B, RAB3C, RAB43, RAB5C, RABEPK, RAC2, RAC3, RAI1, RAI14, RAMP2, RARA, RARG, RASA3, RASGRF2, RASSF1, RASSF2, RCC1, RCC2, REC8,
RECK, RELB, RFLNA, RFLNB, RFTN1, RGS1, RGS10, RGS2, RGS4, RHBDF2, RHCG, RHOB, RHOBTB1, RHOC, RHOJ, RHOU, RIMS1, RIMS2, RIN1, RIN3, RIPK1, RNASE1, RNASE4, RND1, RND3,
RNF121, RNF128, RNF41, ROR2, RPL38, RPS2, RRBP1, RRP12, RTN4R, RUNX1, S100A10, S100A11, S1PR5, SALL3, SAMD14, SAMD5, SARM1, SASH1, SBNO2, SBSPON, SCARF2, SCG2, SCN2A, SCN5A, SCN7A,
SDC2, SDC3, SEC13, SEC24D, SEC61A1, SEC61B, SEL1L3, SEMA3A, SEMA4C, SERINC2, SERP1, SERPINB2, SERPINB7, SERPINB9, SERPINE1, SERPINE2, SERPING1, SERPINH1, SERTAD4, SESN2, SEZ6L, SEZ6L2, SFRP1, SFRP4, SFXN3,
SGK1, SH3BGRL3, SH3BP1, SH3BP5, SH3PXD2B, SH3RF1, SHANK2, SHC1, SHC3, SHD, SHISA3, SHISA5, SHMT2, SHROOM2, SHROOM3, SHROOM4, SIPA1, SIPA1L1, SIRT2, SKAP2, SLC16A14, SLC16A3, SLC1A3, SLC1A5, SLC22A17,
SLC22A3, SLC24A1, SLC24A3, SLC2A1, SLC2A10, SLC2A6, SLC35A2, SLC35B2, SLC35C1, SLC35D1, SLC35F2, SLC35F6, SLC39A1, SLC3A2, SLC44A2, SLC45A3, SLC52A1, SLC52A2, SLC61A1, SLC6A20, SLC6A4, SLC6A6, SLC7A11, SLC7A14, SLC7A4,
SLC7A5, SLC7A7, SLC8A2, SLFN5, SLIT2, SLIT3, SLITRK1, SLITRK4, SLITRK5, SLN, SMAD6, SMAD7, SMARCD2, SMCO3, SMOC2, SMOX, SNAI2, SNTB1, SNX18, SNX33, SOCS3, SOD3, SORBS3, SORL1, SOX4,
SOX9, SP100, SP140, SP140L, SPARC, SPATA13, SPDL1, SPECC1, SPINK5, SPINT2, SPOCD1, SPON2, SPP1, SPRY1, SPRY4, SPSB1, SPTBN2, SRC, SRGAP2, SRPX2, SRRM4, SSC5D, SST, ST3GAL5, ST6GAL2,
ST6GALNAC5, ST8SIA2, ST8SIA4, ST8SIA5, STAT4, STC2, STIM1, STIMATE, STK10, STK32B, STMN2, STMN3, STRN4, STT3A, STUM, STX3, STXBP5L, SUCNR1, SUFU, SULF1, SULF2, SUMF2, SUN2, SURF4, SURF6,
SVEP1, SYDE1, SYNJ2, SYNPO, SYNPO2, SYNPO2L, SYT1, SYT11, SYT4, SYT9, SYVN1, TAC1, TAC3, TAFA5, TAGLN, TAGLN2, TAGLN3, TAP2, TBC1D10A, TBC1D16, TBC1D2, TBC1D2B, TBC1D9, TBL2, TBX18,
TCEAL7, TCF21, TCF3, TCF7L1, TCIM, TCIRG1, TDO2, TEK, TENM1, TENM3, TFPI, TFPI2, TG, TGFB1, TGFB2, TGFBI, TGFBR1, TGIF1, THBD, THBS2, THBS3, THY1, TIMP1, TIMP2, TIPARP,
TIPE3, TLCD3A, TLE1, TLE3, TLE4, TLL1, TLN1, TLNRD1, TM4SF1, TM9SF4, TMCC3, TMED3, TMED9, TMEM108, TMEM132A, TMEM132D, TMEM151A, TMEM184B, TMEM185A, TMEM200A, TMEM200B, TMEM214, TMEM255A, TMEM35B, TMEM43,
TMEM63C, TMEM71, TMEM87B, TMOD2, TMOD3, TMSB10, TMSB4X, TNC, TNFAIP3, TNFRSF10A, TNFRSF10B, TNFRSF10C, TNFRSF10D, TNFRSF12A, TNFRSF1A, TNFRSF21, TNFRSF9, TNNT1, TNS3, TNXA, TNXB, TOP2A, TOR1B, TP53, TP53I11,
TPGS2, TPM2, TPM3, TPM4, TPP1, TPST2, TPX2, TRAF4, TRAF5, TRAM2, TRANK1, TRAPPC5, TRH, TRHDE, TRIL, TRIM16, TRIM16L, TRIM38, TRIM46, TRIM65, TRIP6, TRMT61A, TRPC4, TRPC5, TRPS1,
TSHZ3, TSKU, TSPAN14, TSPAN4, TTYH1, TTYH3, TUBA1C, TUBB, TUBB2B, TUBB3, TUFT1, TXLNA, TXNDC5, TYRO3, TYRP1, UBB, UBTD1, UCHL1, UGCG, ULBP1, ULBP2, ULBP3, ULK4, UNC13A, UNC45A,
UNC5B, UNC5C, UNC93B1, UPK1B, UST, UTP18, UTP20, VASH1, VASN, VAT1, VCAN, VGLL3, VIM, VKORC1, VOPP1, VWDE, WARS1, WBP1L, WDR45, WFDC1, WNK4, WNT2B, WNT4, XKR4, XPO6,
XYLT1, YIF1A, YIPF2, ZCCHC12, ZCCHC18, ZFHX2, ZFHX3, ZFHX4, ZNF423, ZNF469, ZNF512, ZNF521, ZNF579, ZNF618, ZSWIM8, ZYX

Gene list: PMC9860080-mmc2.xlsx-DEGs Up In TTNtv-SEPT11
Study: PMC9860080
